Organism: Homo sapiens
Source: Harmonizome dataset HMDB Metabolites of Enzymes
Set type: metabolite
Association: protein-metabolite associations by manual literature curation
Measurement: association by literature curation

Genes (34):
APOB CETP DGAT2 CES1 LIPF MOGAT3 APOC3 APOA5 APOE PNLIPRP1 MTTP P4HB CEL LIPC LIPA PLB1 PNLIPRP2 LPL CPT1A SLC27A1 MOGAT2 PNPLA4 CPT1B LIPE APOA1
PNLIP PNPLA3 CD36 MGLL CPT2 DGAT1 APOA4 MOGAT1 LIPG

Gene set: TG(18:3(9Z,12Z,15Z)/18:3(9Z,12Z,15Z)/18:4(6Z,9Z,12Z,15Z))
Link: http://www.hmdb.ca/metabolites/HMDB55310
